Organism: Sus scrofa
Source: Gene Ontology annotations
Aspect: cellular component
Evidence codes: IBA biological aspect of ancestor; IEA electronic annotation

Genes annotated directly (6):
- AP1S2: part of, IEA
- AP1G1: part of, IEA; IBA
- AFTPH (aftiphilin): part of, IBA; IEA
- AP1S3: part of, IEA
- AP1S1: part of, IEA
- AP1G2: part of, IEA; IBA

Genes annotated directly: part of, IBA (6):
AP1B1, AP1M1, AP1M2, AP2B1, CLBA1, SLC18A3

GO term: AP-1 adaptor complex
A heterotetrameric AP-type membrane coat adaptor complex that consists of beta1, gamma, mu1 and sigma1 subunits and links clathrin to the membrane surface of a vesicle; vesicles with AP-1-containing coats are normally found primarily in the trans-Golgi network. In at least humans, the AP-1 complex can be heterogeneric due to the existence of multiple subunit isoforms encoded by different genes (gamma1 and gamma2, mu1A and mu1B, and sigma1A, sigma1B and sigma1C).
Identifier: GO:0030121
Synonyms: HA1; HA1 clathrin adaptor
Parent terms: is a clathrin adaptor complex; part of clathrin coat of trans-Golgi network vesicle
